Set: hsa-miR-4512
Species: Homo sapiens
Database: Harmonizome dataset TargetScan Predicted Nonconserved microRNA Targets
Link: http://www.targetscan.org/cgi-bin/targetscan/vert_70/targetscan.cgi?mirg=hsa-miR-4512
Set type: microRNA
Association: target gene-microRNA associations predicted using nonconserved miRNA seed sequences
Measurement: association by computational motif search

Genes (391):
NKTR MTRNR2L10 RAB15 CFAP97D1 MAF MBL2 SETDB1 ZNF26 SNRNP48 COL9A3 TRIM14 MACIR SIRAL1 DDHD2 STOML1 MKNK1 CHRNB4 GCC1 VKORC1 MTRNR2L4 MTRNR2L1 SMYD1 DARS1 SRPK1 CWC22
TGDS CRYL1 CYB5D1 TAF4B EPGN KMO MTRNR2L8 HOXA11 USP47 STON1-GTF2A1L ZNF470 RGS18 P2RY13 ADARB2 ZFP36L1 C15orf32 CHRNA10 SKP1 CDHR2 ISY1 TESK2 ANGPTL6 RIPOR3 PITX3 FHL2
TMED7 NEIL1 TMEM43 ROBO4 SLC66A1LP MTRNR2L3 MTCL3 SLC35A5 NUDT7 TMEM242 CDC40 ZNF514 TMEM255A PTPRN2 KIAA0408 CHIT1 ZW10 TSPAN4 UFM1 ZBTB1 CNTRL KCNQ4 HS3ST3A1 PKLR DOK6
TBC1D25 JAGN1 MEGF8 CANT1 TNFAIP1 LANCL3 ARMC6 TCIM MPP2 LVRN CDKN2B ZNF488 ATP6V1A SLC25A42 ZCWPW2 VPS37C PLP2 FBXO41 WDR45 AGGF1 TMBIM6 TMEM203 ZFAND2B DCAF8 TRAPPC6A
TPI1 CREB1 TP53INP2 CYP4V2 PIN4 TRMT10A USP35 SNRPA1 SERINC3 SOX10 SLC25A28 RAB6B WNT5B PLIN2 DPYSL5 ARHGEF17 SLC39A9 MFRP MATCAP1 EMB CCDC141 PLD2 FAM168B MYO18A RBM7
WIPF2 GTF2I TRIM29 UNC5CL RCOR3 H4C15 GNB3 TPM2 APOBEC2 PLEKHA5 KIAA0319 DCP1A WAS SLC22A7 RAP2B TLCD4 HORMAD1 H4C14 ZNHIT6 C5orf22 ALPL ZNF615 MRPL45 AP1G1 BPGM
NKX2-3 VAT1 SGPL1 LAMA4 ZNF630 POFUT2 DST WDR47 SHOC2 DPYSL2 CHRFAM7A DBN1 CEP20 SYNGAP1 NR2F2 RCBTB1 TATDN2 SLC25A20 PSCA RFTN2 ATCAY KCNB1 RASGRF1 TRPV1 SMTNL2
COQ7 MICAL3 ARHGAP12 HAAO MDGA2 TPCN2 LINC02909 MICOS10-NBL1 CLDN10 SOX1 GIT1 ESR2 CAMK2D SLC6A6 ABL1 ZCCHC3 NHLRC3 LRRTM3 AK3 DDX17 ABHD5 NBL1 NETO1 USP11 SLC6A4
POGLUT1 ELAC1 NEIL2 ALDH4A1 RIPOR2 STPG4 DMPK HMGXB3 ZNF740 SRC OGG1 AMMECR1 SLC49A4 XPO5 KCTD5 GRAP C20orf202 LZTR1 VCL DHDDS H2AJ BPIFC STAT2 LRRC15 SCUBE2
PTTG1IP BYSL DMBX1 CLCF1 LMO4 CSTB MOSMO IRAK2 B3GALNT1 TTC1 EIF4EBP2 TRIM15 RHPN2 TCHH FAM53C CCDC43 TRIM58 MRPL43 RMDN2 CLIC1 IPMK ITK CD8A PDZK1IP1 HOMEZ
C1orf210 FAM13B MLX SYT10 MGAT4B ELF3 COMMD6 NUP210 TFPI MRFAP1 ECM2 PTPRO NPAP1 GPR37L1 IFT80 RAB27B DSG2 SAXO6 LRP2 NIPAL1 KCNE4 LANCL2 FBXO3 VASH1 SFPQ
PTGS2 SELENOI KIAA1191 EOLA1 NT5E NUDT13 NUMBL BIRC5 TSLIG3A NXNL2 ACKR5 ARHGAP19 CTSC BAZ2B PI16 ATP11B TM4SF1 SLC8A3 PABPC1L HNRNPF STX5 AKR1C4 CLEC12B PHF24 GCSAM
RASD2 ZNF680 PNPLA1 TMEM253 CYB5D2 C6 GMCL1 TOR1AIP2 TSTD3P KIAA0040 TRIM66 PRMT2 RIMS2 TVP23C DDX5 AQP1 SMAGP SLC6A17 GATD3 FMN1 TBC1D8B CEMIP GID4 CD36 TRIB1
CIMIP6 JCAD FAM117A LMAN2L EDA KCNC1 SPATA33 KIRREL2 PARP9 EDNRA TMEM179B RAI2 RCBTB2 IGSF1 FAM32A BEND7 LIMS4 FAM199X MAP3K4 CADM1 PPP6R2 GPR179 NACC1 LRRC46 PDE7A
LIMS3 MTF1 CHTF8 SLC6A15 FBXO27 PRTFDC1 GRIA1 NFAM1 SIGLEC5 TOMM34 CCR1 FGB UTP15 ICOSLG SNX6 C8orf44 TENM4 BCL2L14 SLC38A3 CHST11 P2RX5 EPB41L4B NDE1 HYAL3 CYB5R3
PIGR ACADVL RABGGTA ELOVL2 TMC2 TPM3 ABTB2 CDC25B ADPRM ZNF417 ACACB KIF5B PCSK5 GIPR ACKR3 PBXIP1
